# shn (schnurri)

Organism: Drosophila melanogaster
Source: TFLink, small-scale evidence

Targets (3):
- vnd (ventral nervous system defective): genetic interference [REDfly]; PMID 20965965, 23499655
- Ubx (Ultrabithorax): DNase I footprinting,inferred by curator [ORegAnno,REDfly]; PMID 20965965, 26578589, 11071761
- Dr (Drop): electrophoretic mobility shift assay [REDfly]; PMID 20965965, 25210771
